regulation of protein kinase b signaling
Homo sapiens, Harmonizome dataset GO Biological Process Annotations

Any process that modulates the frequency, rate or extent of protein kinase B signaling, a series of reactions mediated by the intracellular serine/threonine kinase protein kinase B. (Gene Ontology, GO_0051896)

Link: http://amigo.geneontology.org/amigo/term/GO:0051896
Set type: biological process
Association: gene-biological process associations from curated gene annotations
Measurement: association by literature curation

Genes (116):
NHERF1, CCL21, RRAS, TGFBR1, RAPGEF1, HBEGF, NTRK2, GATA3, SPRY2, PDCD6, RARA, DAG1, F3, MYOC, FAM110C, PLEKHA1, EGFR, MTDH, IL6, F7, MYDGF, GPX1, SESN3, THPO, CSF3,
CCL19, DRD3, HYAL2, BANK1, C1QTNF12, TSPYL5, OSBPL8, IGF1R, PTEN, ZP3, CIB1, CAVIN3, TCF7L2, TEK, RASD2, CAV3, PINK1, TSC2, PARK7, XDH, C1QBP, TNFSF11, NOX4, PHLDA3, ANGPT1,
TGFB1, HPSE, IGF2, ITGB1BP1, IGFBP5, AKR1C3, STK3, PTPRJ, GCNT2, MAGI2, INPP5K, CHI3L1, SEMA5A, F10, MST1R, RNF41, SRC, RACK1, ITSN1, TNF, TXN, MC1R, PIK3CG, AKR1C2, CD28,
FLCN, IGF1, HAX1, STK11, MSTN, AXL, MYORG, THBS1, ADAM8, PTK2, DDIT3, MTOR, SIRT1, HDAC2, IL26, SFRP5, PIK3R5, MUL1, C1QTNF1, CCL3, DRD2, CCR7, PDGFA, LMBRD1, KLF4,
PKHD1, BAG4, INPP5F, RICTOR, ILK, GAS6, EPHA2, INS, MMP3, INPP4B, DLG1, SESN1, MEIS3, NRG1, ARRB2, INSR
